Organism: Homo sapiens
Source: Enrichr library BioPlex 2017
Set type: proteins that physically interact with the named protein or belong to its complex
Resource: http://bioplex.hms.harvard.edu/

Genes (22):
DPF1, ARID2, SS18L1, PBRM1, BCL7C, BRD7, SMARCA2, SS18, SMARCD2, SMARCB1, DPF3, SMARCC1, DPF2, SMARCD3, ARID1A, ARID1B, SMARCA4, PHF10, BCL7B, SMARCC2, BCL7A, SMARCD1

Gene set: SMARCE1
